GO term: positive regulation of T cell mediated cytotoxicity directed against tumor cell target
Species: Rattus norvegicus
Database: Gene Ontology annotations
Description: Any process that activates or increases the frequency, rate, or extent of T cell mediated cytotoxicity directed against a tumor cell target.
Identifier: GO:0002854
Synonyms: up regulation of T cell mediated cytotoxicity directed against tumor cell target; up-regulation of T cell mediated cytotoxicity directed against tumor cell target; upregulation of T cell mediated cytotoxicity directed against tumor cell target
Parent terms: is a positive regulation of T cell mediated cytotoxicity; is a positive regulation of T cell mediated immune response to tumor cell; is a regulation of T cell mediated cytotoxicity directed against tumor cell target
Regulates: positively regulates T cell mediated cytotoxicity directed against tumor cell target
Aspect: biological process
Evidence codes: IDA direct assay; ISO sequence orthology

Genes annotated directly (4):
- Hspa1a (heat shock protein family A (Hsp70) member 1A): involved in, IDA PMID:10602000
- Hspa1b (heat shock protein family A (Hsp70) member 1B): involved in, IDA PMID:10602000
- Mr1 (major histocompatibility complex, class I-related): involved in, ISO
- Slc22a13 (solute carrier family 22 member 13): involved in, ISO
